# plant culture

Organism: Homo sapiens
Source: Harmonizome dataset TISSUES Text-mining Tissue Protein Expression Evidence Scores
Set type: tissue
Association: protein-tissue associations from automated text-mining of biomedical literature
Measurement: association by text-mining

Genes (130):
LRBA, HPD, SGCD, LUM, CLNK, ZFYVE1, HMGA1, PANX3, GUSB, ALDH18A1, TECR, PANX2, HMGCR, CASD1, SRM, TRAF2, KHDRBS3, MPG, FDPS, LSS, CYP4V2, ODC1, KLF6, DHX9, B4GALNT2,
FDFT1, CLEC3B, DEFB1, DDC, PYCR1, PANX1, APCS, TAT, KIR2DL3, EN1, KLHL27, RB1, KIR2DL1, SCN2A, GLUL, PNMA2, HBD, PFN1, WDHD1, GGPS1, HBB, UGT1A3, SLC35A2, CALR, IFNA2,
POR, UGT1A7, UGT1A10, UGT1A5, UGT1A8, UGT1A4, CD9, COL18A1, UGT1A9, IGHV3-30, CAPN1, UGT1A1, MGAM, LOX, SEPTIN4, ABCB5, ST8SIA6, RANBP3, PAGE5, MGAT3, CYP2C8, ST3GAL3, CSPG4, POLK, PNMA1,
TNFRSF10A, UCN2, CDKN2A, CYP2C19, MCAM, MLANA, FABP7, CYP2C9, MT2A, ITGAV, H2BC18, H2BC26, H2BC9, PDGFA, H2BC5, H2BC1, H2BC4, H2BC7, CYP1A2, MC1R, CRK, SLC25A16, SRSF1, CDH2, TYK2,
DECR1, ELAVL1, SOX10, PPIA, MGAT5, CXCL8, GAPDH, F10, MITF, PAX3, CCND3, TIMP3, ITGB1, BSG, CDK6, DKK1, ANXA2, ABCB1, LGALS7, IFNG, LAMP1, SP1, STAT3, CTNNB1, ACHE,
CYP2D7, BMP7, FN1, CYP2D6, MYC
